# GO0060124 positive regulation of growth hormone secretion

Organism: Homo sapiens
Source: miEAA, miRWalk GO mature

microRNAs (2):
hsa-miR-26b-5p hsa-miR-335-5p
